Organism: Homo sapiens
Source: Enrichr library Rummagene transcription factors
Set type: gene sets mined from supplementary tables of open-access papers
Resource: https://rummagene.com/

Genes (38):
- ATXN10 (ataxin 10)
- BUB1B (BUB1 mitotic checkpoint serine/threonine kinase B)
- CABP7 (calcium binding protein 7)
- CDCA7L (cell division cycle associated 7 like)
- DXO (decapping exoribonuclease)
- ESRP2 (epithelial splicing regulatory protein 2)
- EYA4 (EYA transcriptional coactivator and phosphatase 4)
- FAM110A (family with sequence similarity 110 member A)
- FAM91A1 (family with sequence similarity 91 member A1)
- FRMD6 (FERM domain containing 6)
- GAA (alpha glucosidase)
- GATA4 (GATA binding protein 4)
- GLP2R (glucagon like peptide 2 receptor)
- GOLM1 (golgi membrane protein 1)
- GPR55 (G protein-coupled receptor 55)
- HAAO (3-hydroxyanthranilate 3,4-dioxygenase)
- HRH2 (histamine receptor H2)
- IRF1 (interferon regulatory factor 1)
- KRT75 (keratin 75)
- MRPL20 (mitochondrial ribosomal protein L20)
- NCAM1 (neural cell adhesion molecule 1)
- NFIA (nuclear factor I A)
- NSA2 (NSA2 ribosome biogenesis factor)
- P3H2 (prolyl 3-hydroxylase 2)
- PDE5A (phosphodiesterase 5A)
- POLB (DNA polymerase beta)
- PPM1M (protein phosphatase, Mg2+/Mn2+ dependent 1M)
- PSCA (prostate stem cell antigen)
- RAB9B (RAB9B, member RAS oncogene family)
- RACK1 (receptor for activated C kinase 1)
- RPUSD4 (RNA pseudouridine synthase D4)
- SEC13 (SEC13 homolog, nuclear pore and COPII component)
- SPP1 (secreted phosphoprotein 1)
- TM7SF2 (transmembrane 7 superfamily member 2)
- TSC2 (TSC complex subunit 2)
- TSEN15 (tRNA splicing endonuclease subunit 15)
- TYROBP (transmembrane immune signaling adaptor TYROBP)
- WDR33 (WD repeat domain 33)

Gene set: PMC3470785-NIHMS377161-supplement-3.pdf-493-ESR1 ESR1
Study: PMC3470785
